Phenotype: increased mast cell degranulation
Species: Mus musculus
Database: Mouse Genome Informatics, Mammalian Phenotype annotations of single-gene genotypes
Description: increase in the exocytosis of secretory granules containing preformed mediators such as histamine, serotonin, and neutral proteases by a mast cell
Identifier: MP:0008764
Synonyms: increased mast cell granule exocytosis
Parent terms: is a abnormal mast cell degranulation

Genes whose perturbation gives this phenotype (14):
- Pla2g4a (phospholipase A2, group IVA (cytosolic, calcium-dependent)): Pla2g4a<tm1Jvb>/Pla2g4a<tm1Jvb> PMID:10220374
- Coro1a (coronin, actin binding protein 1A): Coro1a<tm1Achn>/Coro1a<tm1Achn> PMID:21844203
- Inpp5d (inositol polyphosphate-5-phosphatase D): Inpp5d<tm1Rkh>/Inpp5d<tm1Rkh> PMID:9736736
- Kit (Kit proto-oncogene receptor tyrosine kinase): Kit<tm2Bsm>/Kit<+> PMID:12754375
- Col17a1 (collagen, type XVII, alpha 1): Col17a1<tm1.1(COL17A1)Zliu>/Col17a1<tm1.1(COL17A1)Zliu> PMID:18922680
- Nf1 (neurofibromin 1): Nf1<tm1Tyj>/Nf1<+> PMID:18768391
- Lat2 (linker for activation of T cells family, member 2): Lat2<tm3.1Wz>/Lat2<tm3.1Wz> PMID:22308309; Lat2<tm1Wz>/Lat2<tm1Wz> PMID:22308309
- Ormdl3 (ORM1-like 3 (S. cerevisiae)): Ormdl3<em1Pdra>/Ormdl3<em1Pdra> PMID:33643282
- Dusp1 (dual specificity phosphatase 1): Dusp1<tm1Brv>/Dusp1<tm1Brv> PMID:17636038
- Mmp24 (matrix metallopeptidase 24): Mmp24<tm1Otin>/Mmp24<tm1Otin> PMID:19805319
- Ccr3 (C-C motif chemokine receptor 3): Ccr3<tm1Cge>/Ccr3<tm1Cge> PMID:11830666
- Lilrb4a (leukocyte immunoglobulin-like receptor, subfamily B, member 4A): Lilrb4a<tm1Hrk>/Lilrb4a<tm1Hrk> PMID:11457897; Lilrb4a<tm1Eol>/Lilrb4a<tm1Eol> PMID:17761953
- Orai2 (ORAI calcium release-activated calcium modulator 2): Orai2<tm1.2Itl>/Orai2<tm1.2Itl> PMID:29604961
- Spred1 (sprouty protein with EVH-1 domain 1, related sequence): Spred1<tm1.1Ayos>/Spred1<tm1.1Ayos> PMID:21668589
